# actin filament organization

Organism: Arabidopsis thaliana
Source: Gene Ontology annotations
Aspect: biological process
Evidence codes: IBA biological aspect of ancestor; IDA direct assay; IEA electronic annotation; IGI genetic interaction; IMP mutant phenotype; TAS traceable author statement

A process that is carried out at the cellular level which results in the assembly, arrangement of constituent parts, or disassembly of cytoskeletal structures comprising actin filaments. Includes processes that control the spatial distribution of actin filaments, such as organizing filaments into meshworks, bundles, or other structures, as by cross-linking.

Genes annotated directly (19):
- XIC (Myosin family protein with Dil domain-containing protein): acts upstream of or within, IGI with XIE PMID:26358416 | involved in, IEA; IBA
- CPA (Subunits of heterodimeric actin filament capping protein Capz superfamily): acts upstream of or within, IMP PMID:22960908
- ARPC3 (actin-related protein C3): acts upstream of or within, TAS PMID:10572033
- ARPC4 (binding protein): acts upstream of or within, TAS PMID:10572033
- ARPC1A (actin-related protein C1A): acts upstream of or within, TAS PMID:10572033 | involved in, IEA
- DIS2 (Arp2/3 complex, 34 kD subunit p34-Arc): acts upstream of or within, TAS PMID:10572033 | involved in, IEA
- JAC1 (J-domain protein required for chloroplast accumulation response 1): involved in, IMP PMID:21737483
- XIE (Myosin family protein with Dil domain-containing protein): acts upstream of or within, IGI with XIC PMID:26358416 | involved in, IEA; IBA
- CPB (Subunits of heterodimeric actin filament capping protein Capz superfamily): acts upstream of or within, IMP PMID:22794924; IMP PMID:22960908
- VLN4 (villin 4): acts upstream of or within, IMP PMID:21275995 | involved in, IEA
- ARPC1B (actin-related protein C1B): acts upstream of or within, TAS PMID:10572033 | involved in, IEA
- ADF1 (actin depolymerizing factor 1): acts upstream of or within, IMP PMID:11402164 | involved in, IEA
- VLN1 (villin-like 1): acts upstream of or within, IDA PMID:15659626 | involved in, IBA; IEA
- GRL (transcription activator): acts upstream of or within, IMP PMID:10572033
- SCAB1 (plectin-like protein): acts upstream of or within, IMP PMID:21719691 | involved in, IEA; IBA
- DIS1 (Actin-like ATPase superfamily protein): acts upstream of or within, IMP PMID:10572033
- arpc2b (actin-related protein C2B): acts upstream of or within, TAS PMID:10572033 | involved in, IEA
- ARP2 (actin related protein 2): acts upstream of or within, IMP PMID:12837952 | involved in, IEA
- CRK: acts upstream of or within, TAS PMID:10572033

Genes annotated directly: involved in, IEA (22):
AT3G07540, AT1G59910, BRK1, ADF11, ADF2, ADF9, FIM5, AT5G55400, ADF7, ADF8, ADF10, FH8, VLN5, FIM1, FH4, AT3G45990, AT2G04750, AT5G48460, ADF3, ADF4, ADF5, ADF6

Genes annotated directly: involved in, IEA; IBA (12):
- AT2G40820 (stomatal closure actin-binding-like protein)
- AT3G56480 (myosin heavy chain-like protein)
- MYA1 (myosin 1)
- MYA2 (myosin 2)
- XI-I (myosin)
- XIA (myosin XI A)
- XIB (myosin XI B)
- XID (myosin XI D)
- XIF (myosin-like protein XIF)
- XIG (myosin-like protein XIG)
- XIH (Myosin family protein with Dil domain-containing protein)
- XIK (myosin family protein with Dil)

Genes annotated directly: involved in, IBA (17):
RAC3, XIJ, ATM1, ROP9, ARAC9, ROP10, CAP1, VIIIA, ARAC1, ROP1, ATM2, ARAC5, VIIIB, RAC2, RAC10, RAC6, ROP2

Further genes annotated to more specific terms (41):
- ABIL1 (ABI-1-like 1)
- AFH1 (formin homology 1)
- AFH14 (Formin Homology 14)
- AT1G64500 (Glutaredoxin family protein)
- AT2G01330 (nucleotide binding protein)
- AT2G25050 (actin-binding FH2 (formin 2) family protein)
- AT2G43800 (Actin-binding FH2 (formin homology 2) family protein)
- AT3G05470 (Actin-binding FH2 (formin homology 2) family protein)
- AT3G18060 (transducin family protein / WD-40 repeat family protein)
- AT3G25493 (formin-like protein)
- AT3G32400 (Actin-binding FH2/DRF autoregulatory protein)
- AT5G07650 (Actin-binding FH2 protein)
- AT5G07740 (actin binding protein)
- AT5G07760 (formin homology 2 domain-containing protein / FH2 domain-containing protein)
- AT5G07770 (Actin-binding FH2 protein)
- AT5G48360 (Actin-binding FH2 (formin homology 2) family protein)
- AT5G58160 (actin binding protein)
- AT5G65274 (ARP2/3 complex 16 kDa subunit (p16-Arc))
- CHUP1 (Hydroxyproline-rich glycoprotein family protein)
- FH15B
- FH19 (Actin-binding FH2 (formin homology 2) family protein)
- FH21B
- FH3 (formin 3)
- Fh5 (formin homology5)
- FH6 (formin homolog 6)
- PFN2 (profilin 2)
- PIR121 (transcription activator)
- PLIM2a (GATA type zinc finger transcription factor family protein)
- PLIM2b (GATA type zinc finger transcription factor family protein)
- PLIM2c (GATA type zinc finger transcription factor family protein)
- PRF1 (profilin 1)
- PRF3 (profilin)
- SCAR2 (SCAR homolog 2)
- VAB1 (ATPase, V1 complex, subunit B protein)
- VAB2 (ATPase, V1 complex, subunit B protein)
- VAB3 (ATPase, V1 complex, subunit B protein)
- VLN2 (villin 2)
- VLN3 (villin 3)
- WLIM1 (GATA type zinc finger transcription factor family protein)
- WLIM2a (GATA type zinc finger transcription factor family protein)
- WLIM2b (GATA type zinc finger transcription factor family protein)

Identifier: GO:0007015
Synonyms: actin filament organisation
Parent terms: is a supramolecular fiber organization; part of actin cytoskeleton organization
Child terms with annotated genes: actin polymerization or depolymerization (27); actin nucleation (37); actin filament network formation (5); actin crosslink formation (1); actin filament bundle organization (21)
